Kinase: DNAPK (protein kinase, DNA-activated, catalytic subunit)
Species: Homo sapiens
Database: KEA3, The Kinase Library library
Content: substrates predicted from peptide-array kinase motifs

Predicted substrates (769):
ABCC2, ABCC4, ABL2, ACAP2, ACIN1, ACTR8, ADCY6, ADGRB2, AEBP2, AFG3L2, AGTRAP, AHDC1, AHNAK, AIRE, AJUBA, AKAP12, AKAP13, AKAP5, ALKBH5, ALYREF, ANAPC1, ANKHD1, ANKRD17, ANKRD52, APBA2,
APOBR, AR, ARAP3, ARFGAP3, ARHGAP18, ARHGAP23, ARHGAP25, ARHGAP27, ARHGAP29, ARHGAP30, ARHGAP5, ARHGAP9, ARHGEF11, ARHGEF12, ARHGEF16, ARHGEF18, ARHGEF28, ARHGEF35, ARHGEF5, ARID1A, ARMC6, ARPP21, ARVCF, ASCC3, ASPM,
ASXL2, ATF1, ATP13A3, ATP6V0A2, ATP6V1C1, ATP8A1, ATR, ATXN1L, ATXN3, AURKB, AURKC, AUTS2, AZI2, BACH1, BAZ2A, BCAR3, BCAS3, BCL7A, BCR, BECN1, BICD2, BNIP3, BOD1L1, BRCA1, BRIP1,
BRWD1, BUB1, C2CD3, CACNA1E, CACNB2, CALD1, CALU, CAMKK2, CAMSAP3, CANX, CARMIL1, CASC3, CASKIN1, CASKIN2, CCDC120, CCDC88A, CCM2L, CCT3, CD163L1, CDC25A, CDC25B, CDC26, CDC42EP1, CDC5L, CDK11A,
CDK11B, CDKN1B, CEP162, CEP164, CEP170, CEP170B, CEP72, CEP97, CFAP36, CFI, CFTR, CGGBP1, CGNL1, CHAF1A, CHAF1B, CHD3, CHD4, CHD7, CHEK1, CHGB, CHMP4C, CLASP1, CLASP2, CLCN7, CLIP1,
CLP1, CLSPN, CMYA5, CNOT12, CNOT2, COL17A1, COPS3, COPS7A, CPPED1, CRACD, CRACR2A, CRTC1, CRY1, CSNK1D, CSTF2, CSTF2T, CTIF, CTNNB1, CYB561, CYFIP1, DAAM2, DBF4, DBI, DBN1, DCLRE1A,
DCLRE1C, DDX46, DEPDC1B, DFFA, DHPS, DHX9, DIDO1, DISP2, DIXDC1, DLGAP1, DNA2, DNAJC30, DNM1L, DOCK7, DOK1, DOT1L, DPYSL5, DTL, DTX3L, DVL3, DYNC1I2, DYNC1LI1, ECE1, EDC4, EEIG1,
EEIG2, EGR1, EHBP1L1, EHMT2, EIF2AK4, EIF4B, EIF4G3, ELF4, ELOA, EML4, EP300, EP400, EPB41L1, EPB41L5, EPS15L1, EPS8L2, ERBB2, ERCC6L, ETAA1, ETV6, EXOSC9, EYA3, EYA4, EZH2, F11R,
FABP1, FAM120A, FAM169A, FAM171A1, FAM53C, FANCD2, FANCI, FBLIM1, FCHO2, FERMT1, FERMT2, FERMT3, FEZ2, FGD6, FGF23, FH, FIGNL1, FKBP15, FN1, FNBP1, FNBP4, FNDC3A, FRAT1, FRMD4A, FRYL,
FUS, FYB1, FYCO1, GAB1, GALE, GAP43, GCFC2, GCG, GCOM1, GGA3, GGT7, GINS2, GIT2, GLI1, GLI4, GOLGA4, GOLGA8H, GOLGA8J, GOLGA8K, GOLGA8M, GOLGA8R, GOLGA8T, GPRC5A, GRAP2, GTF2B,
GTF3C1, H2AX, HEATR1, HEXIM2, HID1, HIVEP1, HIVEP2, HK1, HLA-A, HNRNPF, HNRNPH1, HNRNPH2, HNRNPLL, HNRNPU, HNRNPUL1, HPS5, HSH2D, HUWE1, ICE2, IFNAR1, IGHMBP2, IKBKG, IKZF1, IL16, IMPDH1,
IMPDH2, INF2, INPP5E, INTS12, IPO5, IRF3, ITGB4, ITPRID2, IVL, JAK2, JCAD, JMJD6, KAT6A, KAT7, KAZN, KDM2A, KDM4D, KHSRP, KIAA1217, KIAA1671, KIDINS220, KIF16B, KIF1A, KIF2A, KLC3,
KLC4, KMT2B, KMT2E, LAMTOR1, LAS1L, LASP1, LAT, LATS1, LBHD1, LDLR, LIMCH1, LIMD1, LMNB1, LMO7, LRBA, LRPAP1, LSM1, LSMEM1, LSR, LTO1, LYST, MAGEA11, MAGEA4, MAGED2, MAN1C1,
MAOA, MAP1A, MAP1B, MAP4, MAPK1, MAPK11, MARCHF3, MARCHF7, MARCKSL1, MAST2, MBD1, MBD3, MBLAC1, MBOAT7, MCM3, MCM6, MCM8, MCPH1, MCRIP2, MDC1, MDM2, MDM4, MECP2, MED19, METTL16,
METTL18, MEX3C, MIA3, MICAL3, MICALL1, MIDEAS, MIER1, MINDY4, MIS18BP1, MKI67, MORC3, MPP7, MRNIP, MRTFB, MSI2, MTDH, MTFR1, MUC5AC, MYBBP1A, MYH1, MYH2, MYH4, MYH7, MYLK2, MYOM2,
MYSM1, N4BP2, N4BP3, NAP1L4, NASP, NAV1, NBN, NCAPD2, NCAPG, NCF1, NCOA3, NCOR1, NECAP1, NEO1, NES, NFKB2, NFXL1, NHEJ1, NHERF1, NIN, NIPBL, NKAP, NOL4L, NOL8, NOP53,
NOP56, NOS1AP, NOSIP, NPAT, NPM3, NR1I2, NSD2, NSMCE3, NUCB1, NUCKS1, NUDCD3, NUDT5, NUMA1, NUP107, NUP93, NUSAP1, OBSCN, OCLN, OPHN1, ORC6, OXSR1, P2RY12, P3H3, P4HB, P4HTM,
PABPN1, PALLD, PALM3, PARN, PASD1, PBRM1, PBX2, PCNX3, PCSK9, PCYT2, PDLIM5, PEG3, PEX1, PEX11B, PEX5L, PHACTR4, PHC2, PHF2, PHF3, PIEZO2, PIGX, PIK3R4, PIP5K1B, PITPNM3, PJA2,
PKP1, PLEKHA6, PLEKHG3, PLEKHM1, PLEKHO1, PMS2, PNISR, PNKP, PNMA5, PNN, PODXL2, POLR1A, POLR1C, POLR2M, POLR3E, POP1, POU5F1, PPFIA1, PPIG, PPL, PPP1R12A, PPP1R15B, PPP1R7, PPP2R3A, PPP2R5A,
PPP4R1, PPP6R1, PPP6R3, PRDM15, PRKCA, PRKDC, PROB1, PRORP, PROSER2, PRPF3, PRPF4, PRPF8, PRR33, PRRC2C, PRUNE1, PSD4, PSEN1, PSMD2, PTPN1, PTPN12, PTPN14, PTPN21, PTPN23, PTPN7, PUM1,
PWWP2B, R3HDM1, R3HDM2, RABL6, RAD50, RAD51AP1, RAF1, RALGAPA1, RALY, RAP1GAP2, RAPGEF1, RAPGEF6, RARG, RASA3, RASSF3, RASSF6, RB1CC1, RBM10, RBM12B, RBM15, RBM25, RBM6, RCOR1, RECQL4, REPIN1,
RIF1, RIMS1, RIPOR3, RMDN3, RNF181, RNF19A, RNF20, RNF213, RNF216, RO60, ROCK1, ROR2, RPAP2, RPAP3, RPL13, RPL17, RPL22L1, RPP38, RPRD2, RPS6KA4, RREB1, RSBN1, RTL10, S100A7, S100A7A,
SACK1H, SAMD14, SART1, SASH1, SAXO6, SCEL, SCG2, SCLT1, SEC16A, SEC23IP, SEC24C, SENP7, SESN2, SETD1B, SETX, SF3B1, SH2D3A, SH3PXD2A, SH3RF3, SINHCAF, SIPA1L1, SIRAL1, SIRT1, SIT1, SKA1,
SLC2A14, SLC2A3, SLC38A10, SLC39A6, SLC45A4, SLC4A1AP, SLC4A4, SLTM, SMAD1, SMARCA2, SMARCC1, SMARCC2, SMC3, SMG1, SMIM13, SMTNL2, SMURF1, SNAP23, SNAPC3, SNIP1, SNW1, SNX24, SORBS3, SOS1, SOX13,
SP1, SPAG9, SPECC1, SPEG, SPEN, SPG21, SPN, SRGN, SRRM2, SRRT, SSRP1, SSX2IP, STAP2, STAT3, STING1, STK10, STK11, STK39, STOML2, STX6, STXBP5, SUGT1, SUN2, SUPT5H, SV2A,
SYMPK, SYNE1, SYNJ1, SYNM, SYNRG, SYTL5, SZT2, TACC1, TAF11, TAF15, TALDO1, TAMALIN, TAOK3, TARDBP, TBC1D10A, TBC1D30, TCAP, TCF20, TDP1, TENT4B, TERF2, TFE3, TGFB1I1, THOC5, THRAP3,
TIA1, TIAM1, TJP1, TLN1, TMEM164, TMEM51, TMPO, TNIK, TNS1, TOP2B, TOPORS, TP53, TP53BP1, TPR, TPRN, TRAF4, TRAFD1, TRAK2, TRIM28, TRIM65, TRIP10, TRIP12, TRIP6, TRMT10C, TSC1,
TSC2, TSEN34, TSFM, TTC1, TTF2, TTN, TUBB, TUBB2A, TUBB2B, TUBB4A, TUBB4B, TUBB6, TUBB8, TUBB8B, TUT7, TXLNG, UBA1, UBAP2L, UBE4B, UBQLN1, UBR5, UBTF, UBXN4, UBXN6, UGP2,
UIMC1, UPF1, UPF3A, USE1, USP1, USP10, USP20, USP25, USP28, USP32, USP34, USP36, USPL1, UTP14A, UTP25, UTP3, VEPH1, VILL, VRK1, WASHC2A, WASHC2C, WASHC4, WDFY3, WDR33, WNK1,
XIRP2, XPA, XPO1, XRCC5, XRCC6, YAP1, YJU2B, YLPM1, YWHAZ, ZBTB10, ZBTB21, ZC3H12C, ZC3H13, ZC3H14, ZC3H18, ZC3H4, ZC3H8, ZC3HAV1, ZC3HC1, ZCCHC2, ZFR, ZHX3, ZIM2, ZKSCAN4, ZNF148,
ZNF217, ZNF219, ZNF263, ZNF318, ZNF326, ZNF407, ZNF423, ZNF574, ZNF592, ZNF593, ZNF594, ZNF608, ZNF609, ZNF638, ZNF711, ZNF862, ZNRF2, ZWILCH, ZYX
